Organism: Gallus gallus
Source: miEAA, miRBase Seed family mature

microRNAs (1):
- gga-miR-1718

microRNA set: CUAAGGA
